Organism: Mus musculus
Source: miEAA, GO Annotations indirect mature

microRNAs (22):
mmu-miR-1192, mmu-miR-3065-5p, mmu-miR-340-5p, mmu-miR-369-3p, mmu-miR-374b-5p, mmu-miR-381-3p, mmu-miR-466d-5p, mmu-miR-466h-5p, mmu-miR-466i-5p, mmu-miR-466j, mmu-miR-466k, mmu-miR-466l-5p, mmu-miR-466m-5p, mmu-miR-466n-5p, mmu-miR-467f, mmu-miR-495-3p, mmu-miR-539-3p, mmu-miR-592-5p, mmu-miR-599, mmu-miR-669m-3p, mmu-miR-669m-5p, mmu-miR-669n

microRNA set: pancreatic juice secretion (GO:0030157)
